Gene set: SIMA
Species: Homo sapiens
Database: Harmonizome dataset COSMIC Cell Line Gene Mutation Profiles
Set type: cell line
Association: gene-cell line associations by mutation of gene in cell line
Measurement: gene mutation by data aggregation

Genes (256):
ABCA8, ABCC12, ABCC2, ABCC9, ABCG8, ABHD1, ACE2, ACO1, ACSL4, ACTR5, ADAM33, ADAMTS15, ADAMTSL2, AKAP9, ALG11, ANKAR, ANKRD26, ANXA11, AP4B1, ARCN1, ARHGAP32, ARMCX1, ARSL, ASTL, ATG2A,
ATP13A3, ATP7B, BANK1, BBS2, BCLAF1, BPTF, BRD10, C1S, CALB1, CALHM2, CCDC40, CCT8L2, CDK11B, CDK3, CDK5RAP2, CDT1, CFAP44, CFAP46, CIAO2B, CIITA, CMTR1, COBL, COL8A1, COMMD8, CPSF1,
CSMD1, CTNND2, CTTNBP2, CUX1, CYP4A22, CYP4F2, CYP4F8, CYP4V2, DAPK1, DDX12P, DGCR8, DLG5, DNAH11, DNAH17, DNAH5, DNAJB1, DNAJC16, DNMT3A, DOCK3, DSG2, DYRK1B, DYRK3, EBPL, EGFL6, EIF3B,
ELANE, EML6, ENPP6, EXD3, EXOC2, EXOC3L1, FAM120A, FAM171B, FAM3B, FCGBP, FER1L6, FIBCD1, FLG, FLII, FMN2, FOXJ3, GATA3, GCSH, GGH, GLI3, GPR179, GRHL1, GTF2H4, GUCY2C, HERC4,
HFM1, HIP1, HLA-B, HLA-C, HMGB1P1, HMGCS1, HYAL4, HYCC1, HYDIN, IER5, IFIH1, IGSF8, IL36G, INPP5F, INSC, INSYN2A, KALRN, KANK1, KCNA4, KCNH3, KCNK18, KCTD5, KIAA1671, KIF11, KLHL40,
KMT2A, KRT13, KRT6C, LAMA1, LAMA3, LAMA5, LAMB3, LIMA1, LMNB2, LY9, MAGIX, MAP3K4, MAPK3, MCM10, MCTP2, MICA, MRPL2, MSH3, MYC, MYO15B, MYO7B, NBPF12, NCAPD3, NFATC3, NFE2L3,
NHERF4, NIPAL2, NPAS2, NR1I3, NUDT7, NUP93, OAS2, OR2K2, OR4C15, OR51B2, OR51V1, OR9I1, OTOA, PCDH10, PCDHB11, PCDHGA11, PDE5A, PDHA2, PDLIM2, PGLYRP4, PIGO, PIGR, PJA2, PKD1, PLAGL1,
PNPLA8, POLR2E, POM121C, POTEA, PRPF40B, PSD4, PTPRD, RAB34, RAB40AL, RAP1B, RARRES1, RASAL2, RBM44, RGP1, ROBO1, RSPH4A, RUBCN, SALL3, SEC16A, SEPTIN1, SEPTIN4, SETDB2, SF3A2, SFMBT1, SFRP1,
SH3TC1, SHC2, SIAE, SLC25A36, SLC27A1, SLC47A2, SLC4A7, SLC6A19, SOX17, SPATA2, SPTBN1, SPTBN4, SRCAP, SUN2, SVOPL, SYNE1, SYNJ1, SYTL2, TAS2R60, TENM1, TF, TFRC, TGDS, THAP1, THRA,
TLR5, TMEM144, TMEM92, TNXB, TP53BP1, TRAF3IP3, TRPM1, TRPM6, TRPV6, TTN, TYK2, UGT2A3, USH2A, USP39, VIM, VWA8, VWDE, XCL2, XDH, ZBBX, ZFP64, ZMYM3, ZNF184, ZNF213, ZNF48,
ZNF529, ZNF562, ZNF606, ZNF812P, ZNF835, ZNF850
